Set: DOTC2-4510
Species: Homo sapiens
Database: Harmonizome dataset COSMIC Cell Line Gene Mutation Profiles
Set type: cell line
Association: gene-cell line associations by mutation of gene in cell line
Measurement: gene mutation by data aggregation

Genes (487):
CHSY3, PRB4, VNN1, ASCC3, SLC35G5, MLN, SCTR, PLD4, PCDHB3, SELL, SLC30A3, ADAMTS18, ASPN, HERC1, CLEC16A, SPTBN4, PDK3, CADM3, ZNF551, TRAPPC4, CHL1, RXRB, ELFN2, CCDC158, DDX19B,
ANKS1B, XPNPEP2, PLA2R1, JAK3, GREB1, MRPL13, DCBLD2, SCRIB, SMARCA2, PTPRB, OR9I1, USP48, UBR4, RBP2, BCL9, HIVEP2, SEC31A, B4GALT5, KCNV2, EVPL, ITPR3, SLTM, ATG2A, SIGLEC1, RGS9,
PSMC5, RTP4, TCF7L2, IPO7, ZNF750, TRIM5, OR10G2, MYO16, IL4I1, MACF1, CGAS, ADAMTSL2, TANC2, ANKLE2, GON4L, ANKRD12, CACNA1D, TMEM101, SEL1L2, ZNF37A, CCT5, FBXW7, NPHP4, TFE3, PPP1R15A,
RTN4RL1, SLC6A16, EPB41L1, LMTK2, HSPG2, TBCB, DBH, GGA3, AFAP1L1, ALG2, ADGRE5, KRT40, BCL2L1, PCGF2, AP4E1, CAPN6, PLXDC2, MAOB, ZNF584, PHF2, FECH, TCERG1L, OR6P1, CRYBG2, PDXK,
UNC79, RRBP1, SULT1C3, RIN3, KCNJ9, MYH2, FGF18, TIAM1, LRRC66, SNX16, MARVELD3, ZDHHC3, IL27RA, TNS1, KIF4A, CR2, INPP4A, STX17, ARHGAP31, PTPRN2, BRCA2, ITGA8, CDS2, TTLL5, MUC5AC,
NOTCH3, SEZ6L, SLC12A5, PML, ATAD5, GRIN2D, VPS13C, ETNK1, SLC17A8, NLRP11, APOBEC3F, DUSP29, L2HGDH, SEC22C, CYLC1, RPL26, ABHD16A, EPAS1, ASB17, PLCZ1, GPR149, PRRT2, LAD1, NHERF4, TACC2,
SCN1A, ZRANB3, EIF4ENIF1, MCF2L, PLEKHG4B, MARF1, PCDHB4, MASTL, CITED1, VEZF1, EMC4, OBSCN, WHAMM, GH1, ASB5, SLC25A38, HEXIM1, CCDC157, ZFYVE19, DOP1B, COQ6, PLEKHH1, GBP4, NEB, ARL16,
GCN1, RNF214, SRGAP1, NRDC, ACLY, CCDC47, INHBE, SMARCAL1, EGFL6, FCRLA, CCP110, ADAT1, CAPN5, TTLL8, ZBTB43, LRRC7, SNX32, SRPK3, ATP8B2, TMCC2, PCNT, TENM4, STAG2, BPIFC, KPNA1,
GARNL3, TREM2, SYCP2, NFASC, CCNF, ERN2, SYCP2L, BRD4, TIAM2, MME, ABCC10, TRDN, NSD3, FNBP1L, MORN3, CEACAM7, FMNL1, LRRFIP1, FRMD4A, DUSP5, CTNND2, JCAD, STMN2, ACACB, DCC,
USH2A, ATP1A2, SYNJ2, KRTAP9-9, SEC16A, PLEKHS1, IQGAP1, RPUSD4, VPS13B, CACNA2D4, MYCBP2, ASB18, UCK1, COBL, SLC9A1, NUF2, TTC24, TCEAL3, HYDIN, POLE, MDC1, DYNC1I2, SERPINA6, CIT, UGT2B28,
FIBCD1, CDK12, PPP3CB, LAMA1, CCDC127, ZNF763, P2RX6, NPY5R, GTPBP3, MYL2, S100A7, CHIT1, BPTF, COL11A1, PLEKHH2, CCDC18, KCNA5, ITPR1, RCOR1, ZFHX3, IGSF3, PPFIBP2, KIFAP3, VDAC2, PRR22,
DNAH9, SORCS2, SBF2, ATP6AP1, DIP2B, CIBAR2, KIAA1671, MYO18A, HLTF, EDC3, EIF3K, SLC29A4, CUL4A, FAM120A, KIF25, ZNF561, TTN, HINT1, BTK, FAT1, ARFGEF3, MUC5B, HDHD5, SLC71A2, NTRK1,
NSD1, TENM1, ANAPC2, DDX39A, CTRC, ZNF582, DPH7, JAK1, PCDHGB3, CFAP45, RPL32P3, ACSBG2, PAX2, DYSF, INTS3, LRRC41, KYAT3, PDE4DIP, RANBP2, ABL1, RFX8, PRX, SIN3A, ABCC3, PRELID3B,
HLA-C, FXR2, KCNAB1, FHIP2B, RNASE10, ISG20, CHD5, IGSF8, TTC17, TLN2, AMOTL1, ITGA1, TIGD4, TRPM3, FCGR3A, HAO1, MON2, ST7L, PRKCZ, ZNF334, AHNAK, CD36, CHD2, PARP14, HIPK2,
PROKR2, NPLOC4, RAB33A, EIF4G2, ZBTB49, FERD3L, PFAS, KIF13B, ITPRIPL1, IFT80, ZNF24, COX20, ANKRD27, FNDC1, WDR70, NRBP2, ZNF614, CSMD2, RAB37, LCAT, SERINC1, ABTB1, GLS, DROSHA, MAMDC2,
ZKSCAN2, H2AC6, DDX24, SUPT20H, CDKL3, FAT3, NCOR2, NRAP, CDYL, ANXA7, TMEM39B, HAX1, CNTN1, SYNGAP1, SLC38A8, MSN, NFE2L2, RECK, NLRC5, PTGS2, CLIP4, ZBTB21, TAF1B, MAZ, TBC1D2,
UROC1, DHX9, MED23, TBX22, RFWD3, SCIN, RNF31, PPP4R1L, HUWE1, PRSS21, TRMT2B, TOX4, INSR, N4BP2L2, SELPLG, ZFHX4, NR2F6, ANKRD22, RASGRP3, TMED3, BZW1, SAFB, DVL3, GLI2, ZNF91,
CACNA1S, VPS35, DEPDC1, ANKRD11, BSPH1, IL36G, ST8SIA3, NCOA3, COPA, ITGA6, COL15A1, MYB, AP2A1, PRRG1, HTR5A, TFCP2L1, GTF3C3, PARP10, TRMT5, MYO15A, PCDHGA8, A2M, FADS2, EPB41L3, ABCB1,
HOXA11, MLF1, SIGLEC9, FRAS1, CCDC63, ARID3B, NEXMIF, PRMT6, SPECC1L, WDTC1, VTA1, RGR, ZNF570, SYPL2, RBMXL3, CDH8, ANKRD44, SIN3B, CCNG2, ZNF69, ERCC6L, MRTFB, ELP1, ALAD, HEXA,
ABCC6, COL4A4, LYST, MIB2, ZNF609, TRIM32, GALR2, ADAMTS17, ELOA3DP, HMCN1, FAN1, WWP2
